Organism: Rattus norvegicus
Source: Rat Genome Database disease ontology annotations
Evidence codes: ISO sequence orthology

Genes annotated directly (55):
- Abca4 (ATP binding cassette subfamily A member 4): ISO from ClinVar PMID:11017087
- Abcc9 (ATP binding cassette subfamily C member 9): ISO from ClinVar PMID:22608503
- Abcg8 (ATP binding cassette subfamily G member 8): ISO from ClinVar PMID:11099417
- Adcy5 (adenylate cyclase 5): ISO from ClinVar PMID:11310626
- Arhgap1 (Rho GTPase activating protein 1): ISO from ClinVar PMID:25741868
- Arid1b (AT-rich interaction domain 1B): ISO from ClinVar PMID:23815551
- Atp1a2 (ATPase Na+/K+ transporting subunit alpha 2): ISO from ClinVar PMID:25741868
- Atp1a3 (ATPase Na+/K+ transporting subunit alpha 3): ISO from ClinVar PMID:22924536
- Bptf (bromodomain PHD finger transcription factor): ISO from ClinVar PMID:28942966
- Capn1 (calpain 1): ISO from ClinVar PMID:17576681
- Cd40lg (CD40 ligand): ISO from ClinVar PMID:10366125
- Chd8 (chromodomain helicase DNA binding protein 8): ISO from ClinVar PMID:25741868
- Csf3 (colony stimulating factor 3): ISO from CTD PMID:10864982
- Cyc1 (cytochrome c-1): ISO from ClinVar PMID:28492532
- Dars1 (aspartyl-tRNA synthetase 1): ISO from ClinVar PMID:28492532
- Dhx37 (DEAH-box helicase 37): ISO from ClinVar PMID:28492532
- Dnah11 (dynein, axonemal, heavy chain 11): ISO from ClinVar PMID:25741868
- Dync2i1 (dynein 2 intermediate chain 1): ISO from ClinVar PMID:25741868
- Efemp1 (EGF-like fibulin extracellular matrix protein 1): ISO from ClinVar PMID:25741868
- Frmd5 (FERM domain containing 5): ISO from ClinVar PMID:25741868
- Gck (glucokinase): ISO from ClinVar PMID:19790256
- Gk (glycerol kinase): ISO from ClinVar PMID:25741868
- Gnrh1 (gonadotropin releasing hormone 1): ISO from CTD PMID:12910066
- Grin2a (glutamate ionotropic receptor NMDA type subunit 2A): ISO from ClinVar PMID:26467025
- Hadha (hydroxyacyl-CoA dehydrogenase trifunctional multienzyme complex subunit alpha): ISO from ClinVar PMID:10352164
- Il21r (interleukin 21 receptor): ISO from ClinVar PMID:22235133
- Il6 (interleukin 6): ISO from CTD PMID:7537110
- Kcna1 (potassium voltage-gated channel subfamily A member 1): ISO from ClinVar PMID:28492532
- Kdm5c (lysine demethylase 5C): ISO from ClinVar PMID:19826449
- L2hgdh (L-2-hydroxyglutarate dehydrogenase): ISO from ClinVar PMID:16134148
- Lama1 (laminin subunit alpha 1): ISO from ClinVar PMID:25741868
- Mpo (myeloperoxidase): ISO from ClinVar PMID:15108282
- mt-Nd6 (NADH dehydrogenase 6, mitochondrial): ISO from ClinVar PMID:25741868
- Nexmif (neurite extension and migration factor): ISO from ClinVar PMID:25741868
- Nf1 (neurofibromin 1): ISO from ClinVar PMID:10712197
- Nlrp3 (NLR family, pyrin domain containing 3): ISO from ClinVar PMID:11687797
- Npc1 (NPC intracellular cholesterol transporter 1): ISO from ClinVar PMID:10521290
- Opa1 (OPA1, mitochondrial dynamin like GTPase): ISO from ClinVar PMID:25741868
- Oxt (oxytocin/neurophysin I prepropeptide): ISO from CTD PMID:7080326
- Pik3ca (phosphatidylinositol-4,5-bisphosphate 3-kinase, catalytic subunit alpha): ISO from ClinVar PMID:15647370
- Pik3r1 (phosphoinositide-3-kinase regulatory subunit 1): ISO from ClinVar PMID:28492532
- Ptpn11 (protein tyrosine phosphatase, non-receptor type 11): ISO from ClinVar PMID:11704759
- Pts (6-pyruvoyl-tetrahydropterin synthase): ISO from ClinVar PMID:17576681
- Pycr1 (pyrroline-5-carboxylate reductase 1): ISO from ClinVar PMID:19576563
- Samd9l (sterile alpha motif domain containing 9 like): ISO from ClinVar PMID:25741868
- Scn2a (sodium voltage-gated channel alpha subunit 2): ISO from ClinVar PMID:18414213
- Scn8a (sodium voltage-gated channel alpha subunit 8): ISO from ClinVar PMID:28492532
- Slc20a2 (solute carrier family 20 member 2): ISO from ClinVar PMID:23334463
- Szt2 (SZT2 subunit of KICSTOR complex): ISO from ClinVar PMID:25741868
- Tcf4 (transcription factor 4): ISO from ClinVar PMID:25741868
- Tnfrsf1b (TNF receptor superfamily member 1B): ISO PMID:21036476
- Tnxb (tenascin XB): ISO from ClinVar PMID:25741868
- Trpv4 (transient receptor potential cation channel, subfamily V, member 4): ISO from ClinVar PMID:15152081
- Wfs1 (wolframin ER transmembrane glycoprotein): ISO PMID:17719176
- Zfyve26 (zinc finger FYVE-type containing 26): ISO from ClinVar PMID:18394578

Genes annotated directly: ISO from ClinVar (18):
Baz2b Hcn2 Dscam Col4a1 Brwd3 Stag2 Fbn1 Shank3 Slc45a1 Stag1 Ash1l Cbl Fgfr1 Cul4b Srrm2 Coq8b Nfia Sptbn4

Disease: Headache
The symptom of PAIN in the cranial region. It may be an isolated benign occurrence or manifestation of a wide variety of HEADACHE DISORDERS.
Identifier: DOID:9000053
Synonyms: Bilateral Headache; Cephalalgia; Cephalgia; Cephalodynia; Cranial Pain; Cranial Pains
Parent terms: is a Pain
